# BACH2 (BACH transcriptional regulator 2)

Organism: Homo sapiens
Source: ChEA3 tissue library, colon
Content: genes co-expressed with the factor in samples of this tissue

Co-expressed genes (300):
PTPRCAP, CD3E, TRAF3IP3, TCL1A, RAC2, CD7, FCHO1, SIT1, CD79B, NLRC3, MAP4K1, GIMAP1, CD48, FCMR, TNFRSF13C, IL21R, CD37, MYO1G, PVRIG, KLHL14, HVCN1, IRAG2, INPP5D, CFP, KCNAB2,
CTSW, NCR3, FGD3, LAT, LSP1, P2RY8, ARMH1, IKZF1, CLEC2D, RCSD1, SELPLG, CCR7, TTC24, IL16, AKNA, WIPF1, RGS19, LIMD2, FCRL3, TMC8, CD5, LAPTM5, PRKCB, CD247, SASH3,
SIPA1, RASGRP2, CYLD, TCF7, FCER2, ARHGAP9, TSPAN32, NAPSB, PIK3CD, TESPA1, C16orf54, RIPOR2, RASGRP1, ARHGAP30, FAM78A, LCK, FCRLA, NCF1, IPCEF1, PARVG, BIN2, SIGLEC7, ADCY7, TRAT1, CD22,
FCRL1, TBC1D10C, CD72, IL10RA, BTLA, LTB, ADGRG5, APBB1IP, BCL11B, GGA2, CORO1A, EVL, POU2F2, LAT2, ITGAL, ARHGAP25, SLAMF6, RNF166, AC018755.18, TRAC, ZAP70, MOB3A, CRLF3, SEPTIN1, WAS,
SUSD3, HLA-DOB, PAX5, SMAP2, ARHGDIB, PTPN22, FLT3LG, RASSF5, ACAP1, ITGB7, PSTPIP1, VAV1, CDKN2D, BTK, SP140, IGHD, CD28, TRBC2, PTPRC, NIBAN3, CD6, CARD11, CLEC17A, LRRC25, HCLS1,
FYB1, STAP1, S1PR4, SEMA4A, NCF1C, GPSM3, PIP4K2A, NLRP1, ARHGAP45, PDE7A, CD53, DPEP2, CD96, LEF1, BLK, TRBC1, CYFIP2, PHF21A, SH2D3C, TMEM131L, TXK, SLC12A6, SEMA4D, CYTH4, GRK2,
SP110, SNN, PLCB2, CDC42SE1, PTPN6, CD300LF, IL2RB, CD79A, TRBV6-6, CYBC1, RP11-75L1.2, TRBV4-1, FMNL1, SLC5A10, PPP1R18, RUNX3, TRBV7-9, DOCK8, TRAV12-1, MCUB, ICAM3, LINGO3, KLRC4-KLRK1, ADORA2A, C11orf21,
DOCK2, CNPY3, GPR18, CARD8, RGS14, P2RX5, SEPTIN6, GNG2, CARMIL2, GIMAP7, GRAP2, RASAL3, CD40LG, PILRA, CEACAM4, CD33, SIRPB2, TRAV8-1, LCP1, SNX20, UCP2, NCF1B, FGR, RHOH, CX3CR1,
CR1, TLR9, TRAV21, AGAP2, GZMM, PCED1B, ARRB2, ANKRD13D, CD3D, SPOCK2, RP11-330H6.5, R3HDM4, TRAV14DV4, LY86, DEF6, ANXA2R, SH2B2, CRTAM, LILRA2, RNF24, PPM1M, SNX29, TRDC, YPEL3, PIK3R5,
FCRL2, RP11-564A8.8, ITK, SELL, ARHGEF1, KRT72, NOD2, NCKAP1L, CXCR5, CRIP3, KLRK1, TCL1B, DTX1, NAGK, TRAV12-2, JAK3, TREML2, CCM2, GAPT, AIF1, TLR1, ITGB2, ADGRE3, STK10, CERKL,
TRBV6-1, CD244, GIMAP1-GIMAP5, SLA, GMFG, SAP25, LYSMD2, ITGAM, RAB44, TIPE2, THEMIS2, BTG1P1, RIN3, JAML, TRAV8-4, NFE2, EVI2A, NRGN, PYHIN1, RP11-705C15.2, CCND3, LILRA4, TMEM71, FUT7, LST1,
TRBV10-3, ZNF671, CD180, ZNF831, SNAI3, ACRBP, GZMB, TRAV5, MS4A1, LILRA1, ALOX5, PTCRA, BST1, IL17RA, ADAM8, MAL, HRH2, GIMAP4, GPR171, NFAM1, TLR6, THEMIS, SSH2, CD27, EVI2B
